Toll Like Receptor 4 (TLR4) Cascade
Homo sapiens, Harmonizome dataset Reactome Pathways 2024

Link: https://reactome.org/PathwayBrowser/#/R-HSA-166016
Set type: pathway
Association: protein-pathway associations from curated pathways
Measurement: association by literature curation

Genes (145):
- S100A12 (S100 calcium binding protein A12)
- BTRC (beta-transducin repeat containing E3 ubiquitin protein ligase)
- ATF2 (activating transcription factor 2)
- UBE2D1 (ubiquitin conjugating enzyme E2 D1)
- AGER (advanced glycosylation end-product specific receptor)
- PELI1 (pellino E3 ubiquitin protein ligase 1)
- S100A8 (S100 calcium binding protein A8)
- USP18 (ubiquitin specific peptidase 18)
- DNM2 (dynamin 2)
- SFTPD (surfactant protein D)
- VRK3 (VRK serine/threonine kinase 3)
- MAPK8 (mitogen-activated protein kinase 8)
- TANK (TRAF family member associated NFKB activator)
- ITGB2 (integrin subunit beta 2)
- FGA (fibrinogen alpha chain)
- SKP1 (S-phase kinase associated protein 1)
- DUSP6 (dual specificity phosphatase 6)
- MAPKAPK3 (MAPK activated protein kinase 3)
- S100B (S100 calcium binding protein B)
- USP14 (ubiquitin specific peptidase 14)
- FADD (Fas associated via death domain)
- IRAK4 (interleukin 1 receptor associated kinase 4)
- DUSP7 (dual specificity phosphatase 7)
- RPS6KA5 (ribosomal protein S6 kinase A5)
- RIPK3 (receptor interacting serine/threonine kinase 3)
- PELI3 (pellino E3 ubiquitin protein ligase family member 3)
- TICAM1 (TIR domain containing adaptor molecule 1)
- UBE2D3 (ubiquitin conjugating enzyme E2 D3)
- MAP3K8 (mitogen-activated protein kinase kinase kinase 8)
- IKBKB (inhibitor of nuclear factor kappa B kinase subunit beta)
- IKBKE (inhibitor of nuclear factor kappa B kinase subunit epsilon)
- UBE2V1 (ubiquitin conjugating enzyme E2 V1)
- IRAK2 (interleukin 1 receptor associated kinase 2)
- PELI2 (pellino E3 ubiquitin protein ligase family member 2)
- CD14 (CD14 molecule)
- RPS6KA3 (ribosomal protein S6 kinase A3)
- ELK1 (ETS transcription factor ELK1)
- DUSP4 (dual specificity phosphatase 4)
- FGG (fibrinogen gamma chain)
- TICAM2 (TIR domain containing adaptor molecule 2)
- PPP2R1B (protein phosphatase 2 scaffold subunit Abeta)
- SIGIRR (single Ig and TIR domain containing)
- MAP2K6 (mitogen-activated protein kinase kinase 6)
- S100A9 (S100 calcium binding protein A9)
- TRAF6 (TNF receptor associated factor 6)
- PTPN11 (protein tyrosine phosphatase non-receptor type 11)
- ATF1 (activating transcription factor 1)
- NLRC5 (NLR family CARD domain containing 5)
- MAPK14 (mitogen-activated protein kinase 14)
- IRAK1 (interleukin 1 receptor associated kinase 1)
- NFKBIA (NFKB inhibitor alpha)
- DNM1 (dynamin 1)
- PPP2CB (protein phosphatase 2 catalytic subunit beta)
- RIPK2 (receptor interacting serine/threonine kinase 2)
- MAPKAPK2 (MAPK activated protein kinase 2)
- LY96 (lymphocyte antigen 96)
- RPS6KA2 (ribosomal protein S6 kinase A2)
- SFTPA1 (surfactant protein A1)
- CD180 (CD180 molecule)
- NFKB1 (nuclear factor kappa B subunit 1)
- CREB1 (cAMP responsive element binding protein 1)
- RPS27A (ribosomal protein S27a)
- MAPK1 (mitogen-activated protein kinase 1)
- TBK1 (TANK binding kinase 1)
- UBB (ubiquitin B)
- SARM1 (sterile alpha and TIR motif containing 1)
- FGB (fibrinogen beta chain)
- MAP2K3 (mitogen-activated protein kinase kinase 3)
- TRAF2 (TNF receptor associated factor 2)
- MAPK7 (mitogen-activated protein kinase 7)
- DUSP3 (dual specificity phosphatase 3)
- DNM3 (dynamin 3)
- RPS6KA1 (ribosomal protein S6 kinase A1)
- MAP3K7 (mitogen-activated protein kinase kinase kinase 7)
- TIFA (TRAF interacting protein with forkhead associated domain)
- NFKBIB (NFKB inhibitor beta)
- PLCG2 (phospholipase C gamma 2)
- TLR1 (toll like receptor 1)
- BPI (bactericidal permeability increasing protein)
- MAP2K7 (mitogen-activated protein kinase kinase 7)
- NLRX1 (NLR family member X1)
- ECSIT (ECSIT signaling integrator)
- SOCS1 (suppressor of cytokine signaling 1)
- NFKB2 (nuclear factor kappa B subunit 2)
- OPTN (optineurin)
- BIRC3 (baculoviral IAP repeat containing 3)
- UBE2D2 (ubiquitin conjugating enzyme E2 D2)
- BIRC2 (baculoviral IAP repeat containing 2)
- SAA1 (serum amyloid A1)
- LBP (lipopolysaccharide binding protein)
- UBA52 (ubiquitin A-52 residue ribosomal protein fusion product 1)
- NOD1 (nucleotide binding oligomerization domain containing 1)
- MAP2K1 (mitogen-activated protein kinase kinase 1)
- IKBIP (IKBKB interacting protein)
- N4BP1 (NEDD4 binding protein 1)
- MEF2C (myocyte enhancer factor 2C)
- PPP2R5D (protein phosphatase 2 regulatory subunit B'delta)
- RIPK1 (receptor interacting serine/threonine kinase 1)
- ITGAM (integrin subunit alpha M)
- MAPK11 (mitogen-activated protein kinase 11)
- IRF7 (interferon regulatory factor 7)
- BTK (Bruton tyrosine kinase)
- UBE2N (ubiquitin conjugating enzyme E2 N)
- TLR6 (toll like receptor 6)
- TLR2 (toll like receptor 2)
- HMGB1 (high mobility group box 1)
- MAPK9 (mitogen-activated protein kinase 9)
- CASP8 (caspase 8)
- S100A1 (S100 calcium binding protein A1)
- FOS (Fos proto-oncogene, AP-1 transcription factor subunit)
- MYD88 (MYD88 innate immune signal transduction adaptor)
- TP53 (tumor protein p53)
- FBXW11 (F-box and WD repeat domain containing 11)
- MAPK3 (mitogen-activated protein kinase 3)
- TLR4 (toll like receptor 4)
- SFTPA2 (surfactant protein A2)
- CUL1 (cullin 1)
- UBC (ubiquitin C)
- IRF3 (interferon regulatory factor 3)
- PPP2CA (protein phosphatase 2 catalytic subunit alpha)
- RELA (RELA proto-oncogene, NF-kB subunit)
- TAB2 (TGF-beta activated kinase 1 (MAP3K7) binding protein 2)
- JUN (Jun proto-oncogene, AP-1 transcription factor subunit)
- IRAK3 (interleukin 1 receptor associated kinase 3)
- MEF2A (myocyte enhancer factor 2A)
- TRAF3 (TNF receptor associated factor 3)
- TAB3 (TGF-beta activated kinase 1 (MAP3K7) binding protein 3)
- NOD2 (nucleotide binding oligomerization domain containing 2)
- MAP2K4 (mitogen-activated protein kinase kinase 4)
- TAB1 (TGF-beta activated kinase 1 (MAP3K7) binding protein 1)
- ALPK1 (alpha kinase 1)
- CHUK (component of inhibitor of nuclear factor kappa B kinase complex)
- CD36 (CD36 molecule (CD36 blood group))
- TIRAP (TIR domain containing adaptor protein)
- NKIRAS1 (NFKB inhibitor interacting Ras like 1)
- TNIP2 (TNFAIP3 interacting protein 2)
- LRRC14 (leucine rich repeat containing 14)
- APP (amyloid beta precursor protein)
- NKIRAS2 (NFKB inhibitor interacting Ras like 2)
- PPP2R1A (protein phosphatase 2 scaffold subunit Aalpha)
- IKBKG (inhibitor of nuclear factor kappa B kinase regulatory subunit gamma)
- MAP3K1 (mitogen-activated protein kinase kinase kinase 1)
- MAPK10 (mitogen-activated protein kinase 10)
- LY86 (lymphocyte antigen 86)
- PTPN4 (protein tyrosine phosphatase non-receptor type 4)
